Organism: Rattus norvegicus
Source: Alliance of Genome Resources disease annotations
Evidence codes: IEA electronic annotation

Associated genes (1):
- Bbs4: implicated via orthology, IEA based on BBS4 (Hsa), Bbs4 (Mmu)

Disease: Bardet-Biedl syndrome 4
A Bardet-Biedl syndrome that has material basis in homozygous mutation in the BBS4 gene on chromosome 15q24.
Identifier: DOID:0110126
Synonyms: BBS4; BBS4-related condition
Parent terms: is a Bardet-Biedl syndrome
